negative regulation of nitric oxide-cGMP mediated signal transduction
Mus musculus, Gene Ontology annotations

Any process that decreases the rate, frequency or extent of nitric oxide-cGMP mediated signal transduction.

Identifier: GO:0141151
Parent terms: is a regulation of nitric oxide-cGMP mediated signal transduction; is a negative regulation of intracellular signal transduction
Regulates: negatively regulates nitric oxide-cGMP-mediated signaling
Aspect: biological process
Evidence codes: IDA direct assay; IGI genetic interaction; IMP mutant phenotype; ISO sequence orthology

Genes annotated directly (9):
- Cbs (cystathionine beta-synthase): acts upstream of or within, IMP PMID:10953023
- Cygb (cytoglobin): involved in, IMP PMID:28393874
- Nos3 (nitric oxide synthase 3, endothelial cell): involved in, IDA PMID:18192221
- Pde2a (phosphodiesterase 2A, cGMP-stimulated): acts upstream of or within, IGI with Pde5a PMID:16150726
- Pde5a (phosphodiesterase 5A, cGMP-specific): acts upstream of or within, IGI with Pde2a PMID:16150726
- Spink1 (serine peptidase inhibitor, Kazal type 1): acts upstream of or within, IDA (negatively regulates nitric oxide-cGMP-mediated signaling) PMID:22228629
- Spr (sepiapterin reductase): involved in, IMP PMID:19429835
- Thbs1 (thrombospondin 1): acts upstream of or within, ISO PMID:16150726 | involved in, ISO
- Vegfa (vascular endothelial growth factor A): acts upstream of or within, ISO PMID:16150726
